MGI Mammalian Phenotype 2017
Organism: Mus musculus
Source: Enrichr
Each entry lists genes associated with a phenotype.

MP:0003191 abnormal cellular cholesterol metabolism: P2ry13, Nr1h3, Apoa1, Cav1, Nr1h2
MP:0003193 decreased cholesterol efflux: Nceh1, Abca12, Apoa1, Hp, Abcg1, Apof
MP:0003195 calcinosis: Casr, Galnt3, Abcc6, Enpp1, Fshr, Sod2
MP:0003196 calcified skin: Galnt3, Abcc6, Enpp1
MP:0003199 calcified muscle: Kl, Cebpb, Casr, Sgcb, Ahsg, Sgca, Dmd
MP:0003200 calcified joint: Smad3, Enpp1, Prg4, Nid2, Bmal1
MP:0003201 extremity edema: Ngfr, Foxc2, Flt4, Neu1, Ptpn6
MP:0003202 abnormal neuron apoptosis: Magoh, Med1, F2r, Bdnf, Casp2, Mad2l2, Ascl1
MP:0003213 decreased susceptibility to age related obesity: Epm2aip1, Col1a1, Slc13a5, Dusp1, Opa1, Arrdc3, Cidec
MP:0003223 decreased cardiomyocyte apoptosis: Mapk9, Mapk8, Ptpn11, Bnip3, Acp1, Bach1
MP:0003228 abnormal sinus venosus morphology: Shox2, Mef2c, F2r, Ntf3, Capns1, Dll4
MP:0003230 abnormal umbilical artery morphology: Bmp5, Kctd10, Ramp2, Hoxa13, Tbx4, Dll4
MP:0003234 enhanced NMDA-mediated synaptic currents: Cacnb3, Eps8, Mapk8ip2
MP:0003236 abnormal lens capsule morphology: Cryge, Col4a1, Sparc, Col4a5, Pex7, Abi2, Hsf4, Nhs
MP:0003240 loss of hippocampal neurons: Nr4a3, Cst3, Dcx, Cacng2, Prkab1
MP:0003246 loss of GABAergic neurons: Helt, DLX6-AS1, Arx, Ppt1, Drd1, Plaur, Clcn3, Ptf1a
MP:0003247 abnormal glutaminergic neuron morphology: Helt, Tlx3, Lbx1, Ptf1a, Atoh1
MP:0003253 dilated bile duct: Pkd1, Pkhd1, Map3k14, Cys1, Pkd2, Bicc1
MP:0003254 bile duct inflammation: Abcb4, Pkd1, Pkhd1, Arl3, Map3k14
MP:0003255 bile duct proliferation: Pkhd1, Map3k14, Pkd2
MP:0003266 biliary cyst: Pkd1, Pkhd1, Cys1, Bicc1
MP:0003269 colon polyps: Stk11, Apc, Smad4, Cdx2, Pten, Msh2, Mcm2
MP:0003276 esophageal atresia: Sox2, Nog, Chuk, Rab25, Ift172
MP:0003280 urinary incontinence: Dst, Kcnma1, Trpv4, Hpse2, Tac1, Htr3a, Pi4k2a
MP:0003282 gastric ulcer: Cyld, Kitl, Il6st, Plg
MP:0003283 abnormal digestive organ placement: Dnah5, Shh, Ihh
MP:0003289 abnormal intestinal peristalsis: Ret, Kif26a, Aebp2, Prkg1, Nkx2-3
MP:0003292 melena: Muc2, Vwf, Foxp3
MP:0003299 gastric polyps: Stk11, Apc, Smad4, Ahr
MP:0003300 gastrointestinal ulcer: Pkhd1, Sox2, Il6st
MP:0003307 pyloric stenosis: Gdnf, Irag1, Prkg1
MP:0003315 abnormal perineum morphology: Sall4, Gpc3, Gata5, Plau, Sfn, Sp8
MP:0003325 decreased liver function: Selenop, Ercc1, Hnf1a, Degs1, Relb
MP:0003326 liver failure: Cebpa, Il6, Fah, Ccr5, Relb, Faim
MP:0003327 liver cysts: Pkhd1, Vti1b, Xylt2, Cys1, Pkd2, Mks1
MP:0003330 abnormal auditory tube: Eya4, Chd7, Rpl38
MP:0003332 liver abscess: Trpm2, Ncf1, Ank1
MP:0003334 pancreas fibrosis: Pkd1, Pkhd1, Agtr2, Bhlha15, Cys1
MP:0003335 exocrine pancreatic insufficiency: Pdx1, Bhlha15, Ubr1
MP:0003336 pancreas cysts: Pkd1, Pkhd1, Ift88, Arl3, Cys1, Bicc1, Fga, Men1
